guanine catabolic process
Macaca mulatta, Gene Ontology annotations

The chemical reactions and pathways resulting in the breakdown of guanine, 2-amino-6-hydroxypurine, a purine that is one of the five main bases found in nucleic acids and a component of a number of phosphorylated guanosine derivatives whose metabolic or regulatory functions are important.

Identifier: GO:0006147
Synonyms: guanine breakdown; guanine catabolism; guanine degradation
Parent terms: is a purine nucleobase catabolic process; is a guanine metabolic process
Aspect: biological process
Evidence codes: IBA biological aspect of ancestor; IEA electronic annotation

Genes annotated directly (2):
- GDA (guanine deaminase): involved in, IEA; IBA
- XDH (xanthine dehydrogenase): involved in, IEA
